# Unwinding of DNA

Organism: Homo sapiens
Source: Harmonizome dataset Reactome Pathways 2024
Set type: pathway
Association: protein-pathway associations from curated pathways
Measurement: association by literature curation

Genes (12):
GINS4 MCM4 GINS2 MCM8 CDC45 MCM2 MCM7 MCM5 GINS3 MCM6 MCM3 GINS1

Link: https://reactome.org/PathwayBrowser/#/R-HSA-176974
